metalloenzyme regulator activity
Homo sapiens, Harmonizome dataset GO Molecular Function Annotations 2015

Modulates the activity of a metalloenzyme. A metalloenzyme is any enzyme that contains metal. (Gene Ontology, GO_0010576)

Link: http://amigo.geneontology.org/amigo/term/GO:0010576
Set type: molecular function

Genes (15):
- BST2 (bone marrow stromal cell antigen 2)
- COL4A3 (collagen type IV alpha 3 chain)
- FETUB (fetuin B)
- LXN (latexin)
- NGF (nerve growth factor)
- RECK (reversion inducing cysteine rich protein with kazal motifs)
- SFRP2 (secreted frizzled related protein 2)
- SPOCK1 (SPARC (osteonectin), cwcv and kazal like domains proteoglycan 1)
- SPOCK3 (SPARC (osteonectin), cwcv and kazal like domains proteoglycan 3)
- TIMP1 (TIMP metallopeptidase inhibitor 1)
- TIMP2 (TIMP metallopeptidase inhibitor 2)
- TIMP3 (TIMP metallopeptidase inhibitor 3)
- TIMP4 (TIMP metallopeptidase inhibitor 4)
- WFIKKN1 (WAP, follistatin/kazal, immunoglobulin, kunitz and netrin domain containing 1)
- WFIKKN2 (WAP, follistatin/kazal, immunoglobulin, kunitz and netrin domain containing 2)
